alcohol preference
Rattus norvegicus, Rat Genome Database, Mammalian Phenotype annotations

predilection to ingest alcohol over other substances

Identifier: MP:0001987
Synonyms: ethanol preference
Parent terms: is a abnormal liquid preference; is a abnormal alcohol consumption; is a preference for addictive substance

Genes whose perturbation gives this phenotype (9):
- Aldh1a1 (aldehyde dehydrogenase 1 family, member A1): PMID:11825850
- Aldh2 (aldehyde dehydrogenase 2 family member): PMID:15900217
- Arrb2 (arrestin, beta 2): PMID:18367649
- Crhr2 (corticotropin releasing hormone receptor 2): PMID:24611993
- Faah (fatty acid amide hydrolase): PMID:29071769
- Gabra6 (gamma-aminobutyric acid type A receptor subunit alpha6): PMID:14615016
- Npy (neuropeptide Y): PMID:27461754
- Oprl1 (opioid related nociceptin receptor 1): PMID:18367152
- Pnoc (prepronociceptin): PMID:18367152; PMID:12818717
